# PD193242

Organism: Homo sapiens
Source: Probes & Drugs

Targets (4):
- CTSB (cathepsin B): biochemical pActivity 5.28
- CTSK (cathepsin K): inhibitor; covalent; biochemical pActivity 8.39
- CTSS (cathepsin S): biochemical pActivity 5.92
- CTSV (cathepsin V): biochemical pActivity 5.15
